Organism: Rattus norvegicus
Source: Rat Genome Database disease ontology annotations
Evidence codes: ISO sequence orthology

Genes annotated directly (1):
- Cfh (complement factor H): ISO PMID:22491393 | susceptibility, ISO PMID:18936151

Further genes annotated to more specific terms (2):
Prph2, Efemp1

Disease: retinal drusen
Colloid or hyaline bodies lying beneath the retinal pigment epithelium. They may occur either secondary to changes in the choroid that affect the pigment epithelium or as an autosomal dominant disorder of the retinal pigment epithelium.
Identifier: DOID:2569
Parent terms: is a degeneration of macula and posterior pole; is a retinal degeneration
Child terms with annotated genes: Doyne honeycomb retinal dystrophy (2); basal laminar drusen (1); Radial Drusen, Autosomal Dominant (2)
